GO term: circadian regulation of heart rate
Species: Drosophila melanogaster
Database: Gene Ontology annotations
Description: Any process in which an organism modulates its heart rate at different values with a regularity of approximately 24 hours.
Identifier: GO:0003053
Parent terms: is a regulation of heart rate; is a circadian rhythm; is a multicellular organismal process
Aspect: biological process
Evidence codes: IMP mutant phenotype

Genes annotated directly (3):
- Clk (Clock): involved in, IMP PMID:25766238
- cyc (cycle): involved in, IMP PMID:25766238
- tim (timeless): involved in, IMP PMID:25766238
